Therapeutic Target Database, literature-reported target

Drugs by highest clinical status
Investigative: 5'-Deoxy-5'-(Methylthio)-Tubercidin (inhibitor); Formycin (inhibitor)

Function: Catalyzes the irreversible cleavage of the glycosidic bond in both 5'-methylthioadenosine (MTA) and S- adenosylhomocysteine (SAH/AdoHcy) to adenine and the corresponding thioribose, 5'-methylthioribose and S-ribosylhomocysteine, respectively. Can also use 5'-isobutylthioadenosine, 5'-n- butylthioadenosine, S-adenosyl-D-homocysteine, decarboxylated adenosylhomocysteine, deaminated adenosylhomocysteine and S-2-aza- adenosylhomocysteine as substrates.
Class: Glycosylase
Synonyms: mtnN; S-adenosylhomocysteine nucleosidase; P46; 5'-methylthioadenosine nucleosidase; 5'-Methylthioadenosine/S-adenosylhomocysteine (MTA/AdoHcy) nucleosidase
Gene: Bact mtnN
Target: Bacterial MTA/SAH nucleosidase (Bact mtnN)
